CORUM Protein Complexes
Organism: Homo sapiens
Source: Harmonizome
Proteins participating in complexes by manual literature curation

## Ubiquitin E3 ligase (SKP1A, BTRC, CUL1)
Genes: BTRC, CUL1, SKP1

## Cohesin complex, incomplete (Stag3, Crest/Ss18I1)
Genes: SS18L1, STAG3

## DNA repair complex NEIL1-PNK-Pol(beta)-LigIII(alpha)-XRCC1
Genes: LIG3, NEIL1, PDXK, POLB, XRCC1

## Apoptosis- and splicing-associated protein complex (ASAP-S), SAP18-RNPS1-Acinus-S
Genes: ACIN1, RNPS1, SAP18

## SMAD3-SMAD4-CTCF protein-DNA complex
Genes: CTCF, SMAD3, SMAD4

## C-CFTR-NHERF(PDZ2 domain)-ezrin complex
Genes: CFTR, EZR, NHERF1

## R/M complex (RAD50-MRE11 complex)
Genes: MRE11, RAD50

## IKK-alpha--ER-alpha-AIB1 complex
Genes: CHUK, ESR1, NCOA3

## Cohesin complex, incomplete (Smc1b, Sycp1, Crest/Ss18I1)
Genes: SMC1B, SS18L1, SYCP1

## RBP-Jkappa-Notch1 complex
Genes: NOTCH1, RBPJ

## Death induced signaling complex DISC (FAS, FADD, CASP8, CFLAR), membrane-associated, CD95L induced
Genes: CASP8, CFLAR, FADD, FAS

## Polycystin-1-E-cadherin-beta-catenin-Flotillin-2 complex
Genes: CDH1, CTNNB1, FLOT2, PKD1

## Catulin (alpha) - catenin (beta) complex
Genes: CTNNAL1, CTNNB1

## Ubiquitin E3 ligase (SPOP, DAXX, CUL3)
Genes: CUL3, DAXX, SPOP

## FOXO3-TP53 complex, oxidative stress stimulated
Genes: FOXO3, TP53

## Exon junction complex (EIF4A3-MLN51-MAGOH-Y14), RNA-protein complex
Genes: CASC3, EIF4A3, MAGOH, RBM8A

## Transcription elongation factor complex (SUPT5H, CDK9, CCNT1)
Genes: CCNT1, CDK9, SUPT5H

## TNF-alpha/NF-kappa B signaling complex 9
Genes: CDC37, CHUK, FKBP5, HSP90AB1, NFKBIB

## DNA ligase IV-condensin complex
Genes: LIG4, SMC2, SMC4

## RNA polymerase II complex, incomplete (CBP, RPBI, PCAF, BAF47), chromatin structure modifying
Genes: CREBBP, KAT2B, POLR2A, SMARCB1

## Ubiquitin E3 ligase (UBADC1, RNF123)
Genes: RNF123, UBAC1

## VILIP-1-AChR-alpha-4-AChR-beta-2 complex
Genes: CHRNA4, CHRNB2, VSNL1

## Phosphatidylinositol 3-kinase (PIK3CA, PIK3R1)
Genes: PIK3CA, PIK3R1

## BASC (Ab 81) complex (BRCA1-associated genome surveillance complex)
Genes: ATM, BRCA1, MLH1, RFC1, RFC2, RFC4

## DNA ligase IV-XRCC4-PNK complex
Genes: LIG4, PNKP, XRCC4

## TEAD3-YAP DNA-protein complex
Genes: TEAD3, YAP1

## PAX6-SOX2 DNA-protein complex
Genes: PAX6, SOX2

## BRCA1-BARD1-BACH1-DNA damage complex I
Genes: BACH1, BARD1, BRCA1, MLH1, MSH6, TOPBP1

## RICH1-PAR3-aPKC polarity complex
Genes: ARHGAP17, PARD3, PRKCI

## AGO2-FXR1-TNF(alpha)ARE-RNP complex
Genes: AGO2, FXR1

